# pyridoxal 5'-phosphate biosynthetic process

Organism: Escherichia coli K-12
Source: Gene Ontology annotations
Aspect: biological process
Evidence codes: IBA biological aspect of ancestor; IDA direct assay; IEA electronic annotation; IMP mutant phenotype

The chemical reactions and pathways resulting in the formation of pyridoxal phosphate, pyridoxal phosphorylated at the hydroxymethyl group of C-5, the active form of vitamin B6.

Genes annotated directly (4):
- serC (phosphoserine/phosphohydroxythreonine aminotransferase): involved in, IMP PMID:2121717
- pdxH (pyridoxine/pyridoxamine 5'-phosphate oxidase): involved in, IBA
- epd (D-erythrose-4-phosphate dehydrogenase): acts upstream of or within, IDA PMID:7751290; IMP PMID:9696782 | involved in, IEA
- pdxA (4-hydroxythreonine-4-phosphate dehydrogenase): acts upstream of or within, IMP PMID:1537800; IMP PMID:2670894 | involved in, IEA; IBA

Further genes annotated to more specific terms (4):
- pdxB (erythronate-4-phosphate dehydrogenase)
- pdxI (pyridoxal reductase)
- pdxK (pyridoxine/pyridoxal/pyridoxamine kinase)
- pdxY (pyridoxal kinase 2)

Identifier: GO:0042823
Synonyms: active vitamin B6 biosynthesis; active vitamin B6 biosynthetic process; pyridoxal phosphate anabolism; pyridoxal phosphate biosynthesis; pyridoxal phosphate formation; pyridoxal phosphate synthesis
Parent terms: is a vitamin B6 biosynthetic process; is a pyridoxal 5'-phosphate metabolic process; is a aldehyde biosynthetic process; is a organophosphate biosynthetic process
Child terms with annotated genes: pyridoxal 5'-phosphate salvage (3); 'de novo' pyridoxal 5'-phosphate biosynthetic process (2)
